microRNA set: GO0030220 platelet formation
Species: Mus musculus
Database: miEAA, miRWalk GO mature

microRNAs (11):
- mmu-miR-26a-5p
- mmu-miR-19b-3p
- mmu-miR-27b-3p
- mmu-miR-133a-3p
- mmu-miR-126a-5p
- mmu-miR-24-3p
- mmu-miR-30e-5p
- mmu-miR-1a-3p
- mmu-miR-126a-3p
- mmu-miR-223-3p
- mmu-miR-124-3p
